Organism: Mus musculus
Source: Mouse Genome Informatics, Mammalian Phenotype annotations of single-gene genotypes

Genes whose perturbation gives this phenotype (3):
- Atp11a (ATPase, class VI, type 11A): Atp11a<tm1a(KOMP)Wtsi>/Atp11a<tm1a(KOMP)Wtsi>
- Brd2 (bromodomain containing 2): Brd2<em1(IMPC)Wtsi>/Brd2<em1(IMPC)Wtsi>
- Setd5 (SET domain containing 5): Setd5<tm1a(EUCOMM)Wtsi>/Setd5<+>

Phenotype: absent pectinate muscle
absence of the prominent ridges of atrial myocardium located on the inner surface of most of the right atrium and both the right and left auricular regions
Identifier: MP:0013809
Synonyms: absent pectinate fibers; absent pectinate muscles
Parent terms: is a abnormal pectinate muscle morphology
